regulation of mitochondrion organization
Drosophila melanogaster, Gene Ontology annotations

Any process that modulates the frequency, rate or extent of a process involved in the formation, arrangement of constituent parts, or disassembly of a mitochondrion.

Identifier: GO:0010821
Synonyms: regulation of mitochondrion organisation
Parent terms: is a regulation of organelle organization
Regulates: regulates mitochondrion organization
Child terms with annotated genes: regulation of mitochondrial fusion (9); regulation of mitochondrial fission (18); regulation of release of cytochrome c from mitochondria (4); regulation of mitochondrial outer membrane permeabilization involved in apoptotic signaling pathway (1); positive regulation of mitochondrial DNA metabolic process (3); regulation of cristae formation (2)
Aspect: biological process
Evidence codes: IEA electronic annotation; IGI genetic interaction; IMP mutant phenotype; ISS sequence or structural similarity

Genes annotated directly (14):
- CycD (Cyclin D): involved in, IMP PMID:15692573; IGI with Ets97D, Cdk4 PMID:19742324
- Ets97D (Ets at 97D): involved in, IMP PMID:19742324
- vimar (visceral mesodermal armadillo-repeats): involved in, IGI with Miro PMID:27716788
- mRpL12 (mitochondrial ribosomal protein L12): involved in, IMP PMID:15692573
- Miro (Mitochondrial Rho): involved in, IMP PMID:27716788; IEA
- park (parkin): involved in, IMP PMID:19546216
- Cdk4 (Cyclin-dependent kinase 4): involved in, IMP PMID:15692573; IGI with Ets97D PMID:19742324
- asrij (asrij): involved in, IGI with Drp1, Marf PMID:34295888; IMP PMID:34295888
- CG30159 (uncharacterized protein): involved in, IMP PMID:41398051
- CG11007 (uncharacterized protein): involved in, ISS PMID:41175374
- Pgam5 (Phosphoglycerate mutase 5): involved in, IGI with Pink1 PMID:21151955; IMP PMID:21151955
- YME1L (YME1 like ATPase): involved in, IEA
- rho-7 (rhomboid-7): involved in, ISS
- Pink1 (PTEN-induced putative kinase 1): involved in, IMP PMID:19546216

Further genes annotated to more specific terms (24):
Adck1, bb8, CG10761, CG16781, CG17991, CG2076, CG9231, CG9855, Drp1, Fis1, fzo, grim, larp, Marf, Mics1, mst, mtSSB, Mul1, Opa1, Paris, Pgam5-2, pn, spir, Tango9
